Organism: Homo sapiens
Source: Harmonizome dataset MW Enzyme Metabolite Associations
Set type: metabolite
Association: protein-metabolite associations from low-throughput or high-throughput metabolomics studies
Measurement: association by data aggregation

Genes (14):
UGT1A9, UGT1A7, UGT2B28, UGT2B7, UGT1A10, UGT2A2, UGT2B17, UGT2B10, UGT2B15, UGT1A8, UGT1A4, UGT2B4, UGT1A6, UGT2A1

Gene set: Morphine-3-glucuronide
A morphinane alkaloid that has formula C23H27NO9. (Chemical Entities of Biological Interest Ontology, CHEBI_80631)
Link: https://www.kegg.jp/entry/C16643
